GO term: pantetheine hydrolase activity
Species: Canis lupus familiaris
Database: Gene Ontology annotations
Description: Catalysis of the reaction: (R)-pantetheine + H2O = (R)-pantothenate + cysteamine.
Identifier: GO:0017159
Parent terms: is a hydrolase activity, acting on carbon-nitrogen (but not peptide) bonds, in linear amides
Aspect: molecular function
Evidence codes: IBA biological aspect of ancestor; IEA electronic annotation; ISS sequence or structural similarity

Genes annotated directly (2):
- VNN1 (vanin 1): enables, IEA; ISS; IBA
- A0A8I3MLY9: enables, IEA
